p85
Homo sapiens, Harmonizome dataset GeneRIF Biological Term Annotations

Set type: biological term
Association: gene-biological term associations from literature-supported statements describing functions of genes
Measurement: association by literature curation

Genes (59):
- AKT2 (AKT serine/threonine kinase 2)
- LCK (LCK proto-oncogene, Src family tyrosine kinase)
- PA2G4 (proliferation-associated 2G4)
- PTPRJ (protein tyrosine phosphatase receptor type J)
- CCNG1 (cyclin G1)
- STUB1 (STIP1 homology and U-box containing protein 1)
- SSTR2 (somatostatin receptor 2)
- MSLN (mesothelin)
- HSP90AA1 (heat shock protein 90 alpha family class A member 1)
- SRC (SRC proto-oncogene, non-receptor tyrosine kinase)
- DLG1 (discs large MAGUK scaffold protein 1)
- FOXO3 (forkhead box O3)
- RPS6KB2 (ribosomal protein S6 kinase B2)
- CR2 (complement C3d receptor 2)
- CTTN (cortactin)
- PTK2 (protein tyrosine kinase 2)
- SACK1A (scaffolding CK1 anchoring protein A)
- PTPN11 (protein tyrosine phosphatase non-receptor type 11)
- SYK (spleen associated tyrosine kinase)
- SPRED2 (sprouty related EVH1 domain containing 2)
- VAV1 (vav guanine nucleotide exchange factor 1)
- FOXO1 (forkhead box O1)
- PIK3CA (phosphatidylinositol-4,5-bisphosphate 3-kinase catalytic subunit alpha)
- CBL (Cbl proto-oncogene)
- RAF1 (Raf-1 proto-oncogene, serine/threonine kinase)
- CADM1 (cell adhesion molecule 1)
- LEP (leptin)
- YES1 (YES proto-oncogene 1, Src family tyrosine kinase)
- CD19 (CD19 molecule)
- REST (RE1 silencing transcription factor)
- RELA (RELA proto-oncogene, NF-kB subunit)
- FAS (Fas cell surface death receptor)
- PIK3CB (phosphatidylinositol-4,5-bisphosphate 3-kinase catalytic subunit beta)
- KLRK1 (killer cell lectin like receptor K1)
- STAT5A (signal transducer and activator of transcription 5A)
- IKBKB (inhibitor of nuclear factor kappa B kinase subunit beta)
- AGTR2 (angiotensin II receptor type 2)
- SHC1 (SHC adaptor protein 1)
- RAC1 (Rac family small GTPase 1)
- IGF1 (insulin like growth factor 1)
- PIK3CD (phosphatidylinositol-4,5-bisphosphate 3-kinase catalytic subunit delta)
- EGFR (epidermal growth factor receptor)
- PIK3R2 (phosphoinositide-3-kinase regulatory subunit 2)
- EPOR (erythropoietin receptor)
- MPP3 (MAGUK p55 scaffold protein 3)
- LCP2 (lymphocyte cytosolic protein 2)
- AKT1 (AKT serine/threonine kinase 1)
- BRD7 (bromodomain containing 7)
- CRKL (CRK like proto-oncogene, adaptor protein)
- PIK3R1 (phosphoinositide-3-kinase regulatory subunit 1)
- ARHGEF7 (Rho guanine nucleotide exchange factor 7)
- GRB2 (growth factor receptor bound protein 2)
- PIK3CG (phosphatidylinositol-4,5-bisphosphate 3-kinase catalytic subunit gamma)
- CTNNB1 (catenin beta 1)
- FGFR3 (fibroblast growth factor receptor 3)
- YWHAZ (tyrosine 3-monooxygenase/tryptophan 5-monooxygenase activation protein zeta)
- CASP8 (caspase 8)
- ZBTB16 (zinc finger and BTB domain containing 16)
- MAPK3 (mitogen-activated protein kinase 3)
